TG(20:3(5Z,8Z,11Z)/22:1(13Z)/20:3(5Z,8Z,11Z))
Homo sapiens, Harmonizome dataset HMDB Metabolites of Enzymes

Link: http://www.hmdb.ca/metabolites/HMDB51103
Set type: metabolite
Association: protein-metabolite associations by manual literature curation
Measurement: association by literature curation

Genes (34):
MOGAT3, APOA4, SLC27A1, APOB, MGLL, CETP, LIPC, LIPF, DGAT1, PNLIPRP1, PNLIP, CPT1B, LPL, APOC3, APOE, MTTP, P4HB, PNLIPRP2, MOGAT2, CEL, LIPG, LIPE, DGAT2, APOA5, CPT1A,
MOGAT1, CD36, CES1, PNPLA4, PNPLA3, APOA1, PLB1, LIPA, CPT2
